# Roxithromycin

Organism: Homo sapiens
Source: Enrichr library MAGMA Drugs and Diseases
Set type: genes mapped to variants associated with a trait
Resource: https://github.com/nybell/drugsets/tree/main/DATA/GENESETS

Genes (9):
- CYP3A4 (cytochrome P450 family 3 subfamily A member 4)
- F2RL1 (F2R like trypsin receptor 1)
- AMOT (angiomotin)
- CD80 (CD80 molecule)
- MLNR (motilin receptor)
- IL2 (interleukin 2)
- XDH (xanthine dehydrogenase)
- CD86 (CD86 molecule)
- CCL11 (C-C motif chemokine ligand 11)
